# ammonium homeostasis

Organism: Rattus norvegicus
Source: Gene Ontology annotations
Aspect: biological process
Evidence codes: IBA biological aspect of ancestor; IEA electronic annotation; ISO sequence orthology; ISS sequence or structural similarity

Any biological process involved in the maintenance of an internal steady state of ammonium.

Genes annotated directly (3):
- Apc (APC regulator of WNT signaling pathway): acts upstream of or within, ISO
- Otc (ornithine transcarbamylase): involved in, IEA; ISO
- Slc12a1 (solute carrier family 12 member 1): involved in, ISS

Genes annotated directly: involved in, IBA (4):
Rhag, Rhd, Rhbg, Rhcg

Further genes annotated to more specific terms (1):
Glul

Identifier: GO:0097272
Synonyms: ammonia homeostasis
Parent terms: is a inorganic ion homeostasis
Child terms with annotated genes: intracellular ammonium homeostasis (1)
